glycine biosynthetic process (GO:0006545)
Mus musculus, miEAA, GO Annotations indirect mature

microRNAs (1):
mmu-miR-30e-5p
